Organism: Mus musculus
Source: Alliance of Genome Resources disease annotations
Evidence codes: IEA electronic annotation

Associated genes (1):
- Slc26a2 (solute carrier family 26 (sulfate transporter), member 2): implicated via orthology, IEA based on SLC26A2 (Hsa)

Disease: achondrogenesis type IB
An achondrogenesis that has material basis in mutation in the SLC26A2 gene which results in umbilical or inguinal hernia and a prominent rounded abdomen.
Identifier: DOID:0080055
Synonyms: ACG1B; achondrogenesis, Fraccaro type; achondrogenesis type 1B; Fraccaro achondrogenesis
Parent terms: is a autosomal recessive disease; is a achondrogenesis; is a achondroplasia
